# autophagosome lumen

Organism: Bos taurus
Source: Gene Ontology annotations
Aspect: cellular component
Evidence codes: IEA electronic annotation

The volume enclosed within the autophagosome double-membrane.

Genes annotated directly (1):
- DAPK2 (death associated protein kinase 2): located in, IEA

Identifier: GO:0034423
Synonyms: autophagic vacuole lumen
Parent terms: is a vacuolar lumen; part of autophagosome
